Disease: Xanthomatosis
Species: Homo sapiens
Database: DisGeNET, all sources
UMLS: C0043325
Class: Disease or Syndrome

Score 0.3 or more (2):
- LDLR (low density lipoprotein receptor)
- ABCG5 (ATP binding cassette subfamily G member 5)

Score 0.1 to 0.3 (9):
ABCA1, APOA1, FGFR1, G6PC1, SLC37A4, KRAS, LMNA, PPARG, SMPD1

Score below 0.1, mostly text-mined (9):
- APOE (apolipoprotein E)
- ACAT1 (acetyl-CoA acetyltransferase 1)
- PCSK9 (proprotein convertase subtilisin/kexin type 9)
- JAG1 (jagged canonical Notch ligand 1)
- APOC2 (apolipoprotein C2)
- IFNA1 (interferon alpha 1)
- IFNA13 (interferon alpha 13)
- CXCL10 (C-X-C motif chemokine ligand 10)
- SOAT1 (sterol O-acyltransferase 1)
